microRNA set: GO0000387 spliceosomal snrnp assembly
Species: Mus musculus
Database: miEAA, miRWalk GO mature

microRNAs (2):
mmu-miR-15a-5p, mmu-miR-425-5p
